Pseudomonas Aspartate carbamoyltransferase (Pseudo pyrB)
Therapeutic Target Database, literature-reported target

Gene: Pseudo pyrB
Synonyms: PYRB; L-aspartic acid transcarbamylase; L-aspartate transcarbamoylase; Aspartate transcarbamylase; ATCase; ACTase
Class: Methyltransferase
EC number: EC 2.1.3.2
Function: Involved in allosteric regulation of aspartate carbamoyltransferase.

Drugs by highest clinical status
Investigative: N-(phosphonacetyl)-L-aspartate (inhibitor)
